Organism: Macaca mulatta
Source: Gene Ontology annotations
Aspect: cellular component
Further genes annotated only to more specific terms: 471
Evidence codes: IEA electronic annotation

Genes annotated directly (1):
- NEU4 (neuraminidase 4): located in, IEA

GO term: organelle inner membrane
The inner, i.e. lumen-facing, lipid bilayer of an organelle envelope; usually highly selective to most ions and metabolites.
Identifier: GO:0019866
Parent terms: is a organelle membrane; part of organelle envelope
Child terms with annotated genes: nuclear inner membrane (44); mitochondrial inner membrane (429)
